# ALDOSTERONE

Organism: Homo sapiens
Source: DSigDB
Evidence: ChEMBL activity

Targets (1):
- NR3C1 (nuclear receptor subfamily 3 group C member 1)
